Organism: Homo sapiens
Source: Probes & Drugs

Targets (10):
- CHUK (component of inhibitor of nuclear factor kappa B kinase complex): cellular pActivity 7.0
- FBXO3 (F-box protein 3): biochemical pActivity 4.8
- ICOS (inducible T cell costimulator): biochemical pActivity 4.86
- ICOSLG (inducible T cell costimulator ligand): biochemical pActivity 4.86
- IKBKB (inhibitor of nuclear factor kappa B kinase subunit beta): biochemical pActivity 6.82; cellular pActivity 6.73
- IKBKG (inhibitor of nuclear factor kappa B kinase regulatory subunit gamma): cellular pActivity 5.3
- KMT2A (lysine methyltransferase 2A): biochemical pActivity 4.5
- MEN1 (menin 1): biochemical pActivity 4.5
- PIM1 (Pim-1 proto-oncogene, serine/threonine kinase): biochemical pActivity 5.96
- PIM3 (Pim-3 proto-oncogene, serine/threonine kinase): biochemical pActivity 6.06

Compound: PS-1145
